Disease: lethal congenital contracture syndrome 5
Species: Rattus norvegicus
Database: Alliance of Genome Resources disease annotations
Description: A lethal congenital contracture syndrome characterized by decreased fetal movements, joint contractures, hypotonia, skeletal abnormalities with thin bones, and brain and retinal hemorrhages that has material basis in homozygous mutation in the DNM2 gene on chromosome 19p13.
Identifier: DOID:0061261
Synonyms: FETAL AKINESIA-CEREBRAL AND RETINAL HEMORRHAGE SYNDROME; LCCS5; lethal centronuclear myopathy, autosomal recessive
Parent terms: is a lethal congenital contracture syndrome
Evidence codes: IEA electronic annotation

Associated genes (1):
- Dnm2 (dynamin 2): implicated via orthology, IEA based on DNM2 (Hsa)
